# positive regulation of nuclear migration during mitotic telophase

Organism: Aspergillus nidulans FGSC A4
Source: Gene Ontology annotations
Aspect: biological process
Evidence codes: IEA electronic annotation

Any process that activates or increases the frequency, rate or extent of nuclear migration during mitotic telophase.

Genes annotated directly (1):
- ANIA_08751 (serine/threonine-protein kinase sidB): involved in, IEA

Identifier: GO:1902854
Synonyms: up regulation of nuclear migration during mitotic telophase; up-regulation of nuclear migration during mitotic telophase; upregulation of nuclear migration during mitotic telophase
Parent terms: is a positive regulation of nuclear migration along microtubule; is a regulation of nuclear migration during mitotic telophase
Regulates: positively regulates nuclear migration during mitotic telophase
